# response to high light intensity (GO:0009644)

Organism: Mus musculus
Source: miEAA, GO Annotations indirect mature

microRNAs (12):
mmu-miR-1195, mmu-miR-15a-5p, mmu-miR-188-3p, mmu-miR-1930-5p, mmu-miR-26a-5p, mmu-miR-3057-3p, mmu-miR-3060-3p, mmu-miR-3089-5p, mmu-miR-345-5p, mmu-miR-376c-3p, mmu-miR-3970, mmu-miR-804
